Organism: Homo sapiens
Source: DisGeNET, all sources
Class: Finding

Score 0.1 to 0.3 (14):
ADAR, AQP2, AVPR2, SH2D1A, MIPEP, NKX2-1, RNASEH2A, STAG2, TREX1, SAMHD1, IFIH1, RNASEH2B, RNASEH2C, UNC13D

Disease: Unexplained fevers
UMLS: C1844662
